microRNA set: carbohydrate kinase activity (GO:0019200)
Species: Homo sapiens
Database: miEAA, GO Annotations indirect mature

microRNAs (1):
hsa-miR-615-3p
